# LN-229

Organism: Homo sapiens
Source: Harmonizome dataset Sanger Dependency Map Cancer Cell Line Proteomics
Set type: cell line
Association: gene-cell line associations by differential expression of genes across cell lines
Measurement: protein expression by mass spectrometry

cell line derived from Glioblastoma Tumour (Cell Model Passports, SIDM00684)

Higher abundance (99):
AGAP3, ALAD, ALB, ALMS1, ANKRD30B, AP1G1, AQR, ARL2, ATXN2, BAK1, BAZ2A, BRD8, CA2, CACUL1, CCDC71, CD109, CEP131, CIT, CLASP1, CNTN5, CSNK1D, DCP1A, DDB1, DDX59, DIAPH3,
DOCK7, DUS2, ERAP2, ERCC5, FBXO22, FNBP4, GHDC, GOLGA1, GTF3C4, H2AC3P, HAUS6, HMG20B, JMJD6, KIDINS220, KIF20A, KIF20B, KRT1, KRT10, KRT2, KRT9, LOC105375357, MIA2, MNAT1, MPDZ, MSRB3,
MVB12A, NBAS, NCOA7, NDC1, NES, NEUROD1, NT5DC2, NUDT16, OGT, OTUD7B, P3H4, PCDHB4, PDE4DIP, PDLIM4, PER1, PEX1, PITPNM1, PLEKHM1, PLIN2, PRKAA2, PYGB, QSER1, RAB11FIP1, RAB35, RBBP5,
RNF25, ROCK2, RPS24, RPTOR, SEC23A, SEC63, SERPINB1, SETX, SKIC2, SUN2, SYNM, TRIOBP, TUBAL3, UBE3C, UPF3B, VPS41, WDR74, XPR1, XTBD1, YRDC, ZGPAT, ZMYM4, ZNF296, ZNF579

Lower abundance (99):
AASDHPPT, ACAA2, ACAT1, ACOT13, AGR2, AKAP8L, ARL1, ASXL2, B4GALT1, BLTP2, CASKIN2, CBLL1, CEBPZ, CLIP2, COX5B, CXorf38, DCTD, DERL2, DLAT, DNPH1, DNTTIP1, ENY2, ERH, GBF1, GCDH,
GINS2, HNRNPA3, HNRNPH2, ICMT, INTS4, ISCU, KDM4A, KIFBP, KPNA1, KRT85, LETM1, LOC101929615, LOC646626, LRRC57, MARS2, MED30, METTL3, MRFAP1, MROH2B, MSI2, MTPAP, MYLK, NDUFB8, NFYB, NOL11,
NOL7, NUCLEOLIN, NUP62, NUP85, NYX, PCK2, PDHB, PIEZO1, PLXND1, POLG, PPIG, PPP1CB, PPP6R3, PRIM1, PRP4K, PTBP2, PTCD3, PUS1, RANBP9, RASA1, REXO2, RNPS1, RPL32, RXRB, SCEL,
SEPHS1, SHTN1, SMNDC1, SNCA, SOAT1, SRSF5, STX7, STX8, SYT11, TIAL1, TIMCC, TIMM17A, TIMM44, TNFRSF10B, U2AF2, UQCC1, UTP23, VAPA, VDAC2, WDR46, ZC3H13, ZNF687, ZNHIT2, ZZZ3

Link: https://cellmodelpassports.sanger.ac.uk/passports/SIDM00684
